Organism: Mus musculus
Source: Gene Ontology annotations
Aspect: biological process
Evidence codes: IEA electronic annotation; IGI genetic interaction; IMP mutant phenotype; ISO sequence orthology

Genes annotated directly (11):
- Gli2 (GLI-Kruppel family member GLI2): acts upstream of or within, IMP PMID:11748151; IGI with Gli3 PMID:15215207; IGI with Rab23 PMID:16364285; IMP PMID:16364285
- Intu (inturned planar cell polarity protein): acts upstream of or within, IMP PMID:21761479
- Shh (sonic hedgehog signaling molecule): acts upstream of or within, IMP PMID:11748151; ISO
- Ift88 (intraflagellar transport 88): acts upstream of or within, IMP PMID:21761479
- Ift122 (intraflagellar transport 122): involved in, IMP PMID:21209331
- Fuz (fuzzy planar cell polarity protein): acts upstream of or within, IMP PMID:21761479
- Chrd (chordin): involved in, IEA; ISO
- Rab23 (RAB23, member RAS oncogene family): acts upstream of or within, IGI with Ift172 PMID:14603322; IMP PMID:15755804; IGI with Gli2 PMID:16364285; IGI with Gli3 PMID:16364285; 1 more
- Sufu (SUFU negative regulator of hedgehog signaling): acts upstream of or within, IMP PMID:16459298
- Smo (smoothened, frizzled class receptor): involved in, IMP PMID:21209331
- Gli3 (GLI-Kruppel family member GLI3): acts upstream of or within, IGI with Gli2 PMID:15215207; IGI with Rab23 PMID:16364285

Further genes annotated to more specific terms (8):
- Ascl1 (achaete-scute family bHLH transcription factor 1)
- Dbx1 (developing brain homeobox 1)
- Dll4 (delta like canonical Notch ligand 4)
- Dmrt3 (doublesex and mab-3 related transcription factor 3)
- Foxn4 (forkhead box N4)
- Lhx3 (LIM homeobox protein 3)
- Nkx2-2 (NK2 homeobox 2)
- Sox1 (SRY (sex determining region Y)-box 1)

GO term: spinal cord dorsal/ventral patterning
The process that regulates the coordinated growth and differentiation that establishes the non-random dorsal-ventral spatial arrangement of the spinal cord.
Identifier: GO:0021513
Synonyms: spinal cord dorsal-ventral patterning; spinal cord dorsoventral patterning
Parent terms: is a dorsal/ventral pattern formation; part of spinal cord patterning
Child terms with annotated genes: smoothened signaling pathway involved in ventral spinal cord patterning (1); ventral spinal cord interneuron fate commitment (9)
